Organism: Homo sapiens
Source: miEAA, NPInter precursor

microRNAs (1):
hsa-mir-181d

microRNA set: ZMYM6
